# virus receptor activity

Organism: Sus scrofa
Source: Gene Ontology annotations
Aspect: molecular function
Evidence codes: IBA biological aspect of ancestor; IDA direct assay; IEA electronic annotation; ISS sequence or structural similarity

Combining with a virus component and mediating entry of the virus into the cell.

Genes annotated directly (3):
- PVR (PVR cell adhesion molecule): enables, IBA
- HAVCR1 (hepatitis A virus cellular receptor 1): enables, IBA
- NECTIN1 (nectin cell adhesion molecule 1): enables, IDA PMID:11277703; IDA PMID:28542478; IEA; IBA

Genes annotated directly: enables, IEA (15):
- LRP4 (LDL receptor related protein 4)
- AXL (AXL receptor tyrosine kinase)
- SLAMF1 (signaling lymphocytic activation molecule family member 1)
- MYH9 (myosin heavy chain 9)
- XPR1 (xenotropic and polytropic retrovirus receptor 1)
- SLC20A2 (solute carrier family 20 member 2)
- TYRO3 (TYRO3 protein tyrosine kinase)
- DPP4 (dipeptidyl peptidase 4)
- ACE2 (angiotensin converting enzyme 2)
- CD81 (CD81 molecule)
- ILF3 (interleukin enhancer binding factor 3)
- HYAL2 (hyaluronidase 2)
- VLDLR (very low density lipoprotein receptor)
- PLSCR1 (phospholipid scramblase 1)
- GPR15 (G protein-coupled receptor 15)

Genes annotated directly: enables, IBA; IEA (4):
- CLEC5A (C-type lectin domain containing 5A)
- CLDN9 (claudin 9)
- CD4 (CD4 molecule)
- CLDN1 (claudin 1)

Shown not to apply (1):
- HYAL1 (hyaluronidase 1): enables, ISS in interaction with taxon 11746

Identifier: GO:0001618
Synonyms: viral receptor activity
Parent terms: is a exogenous protein binding
